larval dorsal multidendritic neuron ddaE
Drosophila melanogaster, Alliance of Genome Resources curated wild-type expression

Larval class I multidendritic neuron whose cell body is relatively posterodorsal compared to other multidendritic neurons in the dorsal sensory cluster (Grueber et al., 2002; Orgogozo and Grueber, 2005).

Identifier: FBbt:00002029
Parent terms: is a larval dorsal multidendritic neuron; is a larval multidendritic class I neuron
Child terms with annotated genes: abdominal dorsal multidendritic neuron ddaE (8)

Genes expressed here (7):
- tutl (turtle): (third instar larval stage, immunohistochemistry) PMID:19783736; (third instar larval stage, in situ reporter) PMID:21811639
- RluA-1 (RluA pseudouridine synthase 1): (third instar larval stage, in situ reporter) PMID:33028630
- Ten-m (Tenascin major): (third instar larval stage, in situ reporter) PMID:24290980
- lola (longitudinals lacking): (third instar larval stage, immunohistochemistry) PMID:24290980
- nompC (no mechanoreceptor potential C): (larval stage, in situ reporter) PMID:20696376
- esn (espinas): (embryonic stage 16, immunohistochemistry) PMID:21937715
- smid (smallminded): (third instar larval stage, in situ reporter) PMID:22764047

Further genes annotated to more specific terms (5):
dar1 elav en nub ppk
